Phenotype: decreased dopaminergic neuron number
Species: Mus musculus
Database: Mouse Genome Informatics, Mammalian Phenotype annotations of single-gene genotypes
Description: fewer than normal numbers of the neurons that utilize dopamine as a neurotransmitter
Identifier: MP:0011448
Synonyms: reduced dopaminergic neuron number
Parent terms: is a abnormal dopaminergic neuron morphology; is a decreased neuron number

Genes whose perturbation gives this phenotype (23):
- Adcyap1 (adenylate cyclase activating polypeptide 1): Adcyap1<tm1Clw>/Adcyap1<tm1Clw> PMID:23500093
- Cdh2 (cadherin 2): Cdh2<em1Obir>/Cdh2<em1Obir> PMID:34702855
- Chchd2 (coiled-coil-helix-coiled-coil-helix domain containing 2): Chchd2<tm1Noha>/Chchd2<tm1Noha> PMID:33631794
- Chrna4 (cholinergic receptor, nicotinic, alpha polypeptide 4): Chrna4<tm1Lst>/Chrna4<tm1Lst> PMID:11226318
- Drd2 (dopamine receptor D2): Drd2<tm1(IL2RA)Koba>/Drd2<+> PMID:14534241
- En1 (engrailed 1): En1<tm1Gld>/En1<tm1Gld> PMID:17015829
- Ferd3l (Fer3 like bHLH transcription factor): Ferd3l<tm1Yono>/Ferd3l<tm1Yono> PMID:20460368
- Fmo1 (flavin containing monooxygenase 1): Fmo1<em1Anz>/Fmo1<em1Anz> PMID:34500002
- Hipk2 (homeodomain interacting protein kinase 2): Hipk2<tm1Ejh>/Hipk2<tm1Ejh> PMID:17159989
- Immt (inner membrane protein, mitochondrial): Immt<Gt(AW0256)Wtsi>/Immt<+> PMID:36974636
- Kcnj6 (potassium inwardly-rectifying channel, subfamily J, member 6): Kcnj6<wv>/Kcnj6<wv> PMID:7062116
- Lmx1a (LIM homeobox transcription factor 1 alpha): Lmx1a<tm1Ics>/Lmx1a<tm1Ics> PMID:21752929; Lmx1a<tm1.1Tpe>/Lmx1a<tm1.1Tpe> PMID:21752929
- Ntrk2 (neurotrophic tyrosine kinase, receptor, type 2): Ntrk2<tm1Bxu>/Ntrk2<tm1Bxu> PMID:21192928
- Pitx3 (paired-like homeodomain transcription factor 3): Pitx3<eyl>/Pitx3<eyl> PMID:20033184
- Reln (reelin): Reln<rl>/Reln<+> PMID:11982630
- Slc18a2 (solute carrier family 18 (vesicular monoamine), member 2): Slc18a2<tm2Kmo>/Slc18a2<tm2Kmo> PMID:17652604
- Slc6a3 (solute carrier family 6 (neurotransmitter transporter, dopamine), member 3): Slc6a3<tm1Mca>/Slc6a3<tm1Mca> PMID:10564358
- Snca (synuclein, alpha): Snca<tm1Rosl>/Snca<tm1Rosl> PMID:15147505
- Sncg (synuclein, gamma): Sncg<tm1Vlb>/Sncg<tm1Vlb> PMID:15147505
- Tgfb2 (transforming growth factor, beta 2): Tgfb2<tm1Doe>/Tgfb2<+> PMID:16257223
- Tshr (thyroid stimulating hormone receptor): Tshr<hyt>/Tshr<hyt> PMID:11530227
- Vps35 (VPS35 retromer complex component): Vps35<tm1.1Mjff>/Vps35<tm1.1Mjff> PMID:33745227
- Wdr45 (WD repeat domain 45): Wdr45<em1Wrst>/Wdr45<em1Wrst> PMID:34043061; Wdr45<em1Wrst>/Y PMID:34043061
